Curated Gene Ontology annotations of one organism
Evidence codes: ISS sequence or structural similarity

amine transport (biological process, GO:0015837)
- AQP9 (Aquaporin-9): involved in, ISS

polyol transmembrane transport (biological process, GO:0015791)
- AQP9: involved in, ISS
- AQP3 (Aquaporin-3): involved in, ISS

purine nucleobase transport (biological process, GO:0006863)
- AQP9: involved in, ISS

pyrimidine nucleobase transport (biological process, GO:0015855)
- AQP9: involved in, ISS

renal water transport (biological process, GO:0003097)
- AQP6 (Aquaporin-6): involved in, ISS

plasma membrane (cellular component, GO:0005886)
- AQP2 (Aquaporin-2): located in, ISS

glycerol channel activity (molecular function, GO:0015254)
- AQP7 (Aquaporin-7): enables, ISS

polyol transmembrane transporter activity (molecular function, GO:0015166)
- AQP9: enables, ISS
- AQP3: enables, ISS

purine nucleobase transmembrane transporter activity (molecular function, GO:0005345)
- AQP9: enables, ISS

pyrimidine nucleobase transmembrane transporter activity (molecular function, GO:0005350)
- AQP9: enables, ISS

urea transmembrane transporter activity (molecular function, GO:0015204)
- AQP9: enables, ISS
- AQP7: enables, ISS

water channel activity (molecular function, GO:0015250)
- AQP1 (Aquaporin-1): enables, ISS
- AQP7: enables, ISS
- AQP6: enables, ISS

Organism: Milnesium tardigradum
